PIP2(18:0/18:3(9Z,12Z,15Z))
Homo sapiens, Harmonizome dataset HMDB Metabolites of Enzymes

Link: http://www.hmdb.ca/metabolites/HMDB10066
Set type: metabolite
Association: protein-metabolite associations by manual literature curation
Measurement: association by literature curation

Genes (80):
PREX1, ATP8B3, PLSCR3, PLCXD3, PLSCR4, INPPL1, PLTP, ATP8B2, INPP5D, ATP11C, PIGW, PLCD3, PTDSS2, PLCXD1, PLCB3, ATP9A, PLCXD2, PTEN, PLCH1, PIGA, PLCB1, PIGQ, PLCH2, PITPNB, PIP4P2,
PLCD1, PTDSS1, PIGB, PIGH, PISD, PIGX, PITPNM3, PLCE1, PIK3CG, PLCB2, PIK3CB, PLCG2, PLEKHA8, ATP10D, PLCG1, PIGF, PIGT, ATP8A1, ASAP1, TPTE2, PIP4P1, PITPNA, PLCZ1, PITPNM2, PLSCR2,
PLCD4, PIGM, ATP8A2, ATP10B, PIGV, PLCB4, CAVIN2, ATP11A, PIK3CA, PIGO, PIGZ, PIGN, ATP8B4, PIK3C3, PITPNM1, PIK3CD, PIGU, PLA1A, PIGY, PIGS, ACAP1, PIGL, ATP11B, PLSCR5, PLSCR1,
PIGG, PITPNC1, ATP8B1, ATP10A, PIGC
